Organism: Mus musculus
Source: MSigDB 2026.2.Mm, GO biological process

Members (51):
Atp8b1, Slco2b1, Slc47a2, Slc22a8, Slc22a3, Abcc3, Fabp1, Slc15a2, Slc17a3, Slc37a3, Slc29a4, Slc31a1, Cyp3a13, Abcc6, Abcb1b, Nr1i2, Oscp1, Abcb1a, Slc2a1, Slco1a1, Slc22a2, Slc22a1, Gja1, Slc7a5, Slc22a4,
Abcg2, Cldn1, Abcg3, Slc22a18, Abcb5, Abcc5, Slco1b2, Abcb11, Abca8b, Egfr, Abca3, Syt1, Tmem30a, Abcc1, Slc47a1, Pim1, Abca8a, Abcc4, Abcc10, Ralbp1, Slc22a6, Abcg1, Slc43a3, Abcc2, Slc19a1,
Atraid

Gene set: GOBP_XENOBIOTIC_TRANSPORT
xenobiotic transport
Exact source: GO:0042908
